atypical hemolytic-uremic syndrome
Mus musculus, Alliance of Genome Resources disease annotations

A complement deficiency that is characterized by mechanical hemolytic anemia, thrombocytopenia, and renal dysfunction.

Identifier: DOID:0080301
Synonyms: atypical hemolytic-uremic syndromes; FAMILIAL ATYPICAL HEMOLYTIC-UREMIC SYNDROME; Nonenteropathic HUS; Non Shiga Like Toxin Associated HUS; Non Stx Hus
Parent terms: is a hemolytic-uremic syndrome; is a complement deficiency
Evidence codes: IEA electronic annotation; TAS traceable author statement

Associated genes (10):
- Cfhr2 (complement factor H-related 2): implicated via orthology, IEA based on CFHR3 (Hsa)
- Cfh (complement component factor h): implicated, TAS (Cfh<tm1.1Song>) PMID:28057640 | marker via orthology, IEA based on CFH (Hsa) | implicated via orthology, IEA based on CFH (Hsa), Cfh (Rno); IEA based on CFH (Hsa)
- Cfi (complement component factor i): implicated via orthology, IEA based on CFI (Hsa)
- Adamts13 (ADAM metallopeptidase with thrombospondin type 1 motif 13): marker via orthology, IEA based on ADAMTS13 (Hsa)
- Cfb (complement factor B): implicated via orthology, IEA based on CFB (Hsa)
- Cfhr1 (complement factor H-related 1): implicated via orthology, IEA based on CFHR1 (Hsa)
- Thbd (thrombomodulin): implicated via orthology, IEA based on THBD (Hsa)
- Cfhr4 (complement factor H-related 4): marker via orthology, IEA based on CFH (Hsa) | implicated via orthology, IEA based on CFH (Hsa); IEA based on CFH (Hsa), Cfh (Rno)
- Cd46 (CD46 antigen, complement regulatory protein): implicated via orthology, IEA based on CD46 (Hsa)
- C3 (complement component 3): implicated via orthology, IEA based on C3 (Hsa)
